Organism: Candida tropicalis MYA-3404
Source: Gene Ontology annotations
Aspect: biological process
Evidence codes: IEA electronic annotation

Genes annotated directly: acts upstream of or within, IEA (6):
CTRG_00868 CTRG_00870 CTRG_00874 CTRG_06212 CTRG_06213 OPT1

Further genes annotated to more specific terms (4):
OPT7, CTRG_00918, CTRG_01908, CTRG_06219

GO term: oligopeptide transport
The directed movement of oligopeptides into, out of or within a cell, or between cells, by means of some agent such as a transporter or pore. Oligopeptides are molecules that contain a small number (2 to 20) of amino-acid residues connected by peptide linkages.
Identifier: GO:0006857
Parent terms: is a peptide transport; is a nitrogen compound transport
Child terms with annotated genes: oligopeptide transmembrane transport (5); dipeptide transport (3); tripeptide transport (3)
